Organism: Homo sapiens
Source: Rat Genome Database disease ontology annotations
Evidence codes: IAGP association of genotype and phenotype

Genes annotated directly (3):
- ANKRD44 (ankyrin repeat domain 44): IAGP from ClinVar PMID:25741868
- CIC (capicua transcriptional repressor): IAGP from ClinVar PMID:25741868
- HECW2 (HECT, C2 and WW domain containing E3 ubiquitin protein ligase 2): IAGP from ClinVar; IAGP from OMIM; IAGP from ClinVar PMID:23545411; 2 more

Disease: NEURODEVELOPMENTAL DISORDER WITH HYPOTONIA, SEIZURES, AND ABSENT LANGUAGE
Identifier: DOID:9000211
Synonyms: HECW2-related condition; HECW2-related disorder; NDHSAL
Parent terms: is a visual epilepsy; is a Neurodevelopmental Disorders; is a Language Development Disorders; is a Muscle Hypotonia
